Gene set: MP_LIMBS_DIGITS_TAIL_PHENOTYPE
Species: Mus musculus
Database: MSigDB 2026.2.Mm, Mammalian Phenotype Ontology
Description: the observable morphological and physiological characteristics of the subdivision of a mammalian organism that protrudes from the body that are manifested through development and lifespan
Exact source: MP:0005371

Members (1277):
Wnt10a, Creb3l2, Hus1, Wnt3, Mmachc, Rnf13, Mir92-1, Slc38a2, Sh3pxd2b, Syngr3, Tcf7l1, Hhat, Bmp5, Hfe, Reck, Clspn, Dyrk2, Krt2, Tnfrsf11a, Gdf5, Rhbdf2, Gm5544, Prrt2, Ap4e1, Mfsd12,
Limk2, Tg, Mamld1, Epdr1, Bmp7, Cd163, Vhl, Dock7, Brd4, Spry4, Tent5a, Ctsa, Ino80c, Piezo1, Brwd3, Agrn, Gdap1, Krt9, Fstl1, Duoxa2, Clec11a, Galnt3, Pofut1, Ltn1, Npffr2,
Isyna1, Dnajc21, Gstt1, Flt3, Dhtkd1, Tcf15, Ppib, Gpr161, Ezh2, Rpgrip1l, Usp12, Sgcb, Dgat2, Trim61, Mc3r, Asph, Fmn1, Trp53, Tnf, Pfas, Cbs, Pole4, Prss48, Pstpip2, Arl15,
Ptchd4, Mthfd1, G3bp1, Coq6, Lrrk1, Sox10, Icos, Xrcc2, Bicdl1, Mir129-2, Mia3, Kitl, Dlx5, Med25, Pard3, Nuggc, Phgdh, Eng, Dnase1l2, 4933430I17Rik, Odaph, Shroom3, Kat6b, Dym, Galk2,
Nr6a1, Fgfr1op2, Pals2, Tpo, Prpsap2, Atp7a, Ptpn6, Ecrg4, Aqp9, Scrib, Satb2, Setd3, Xrcc5, Spn, Det1, Lama5, Hyls1, Gnaq, Crebbp, Hoxb13, Fam20b, Adamts17, Rexo1, Slc29a1, Hoxc8,
Sass6, Tmem132a, Glmn, Rai2, Mymx, Kpna6, Ndufs7, Gas7, Ripk4, Jag2, Myo18a, Ifitm1, Rbm45, Pdzd8, Gpc3, Gpc6, Nacc1, Mbd5, Rps20, Itga7, Kl, Mdm4, Dnah11, Pth1r, Pde3b,
Hps5, Furin, Trim30b, Zmynd8, Ascc3, Csf1r, Cyb561, Alg2, Rfng, Brd7, Nabp2, Esr2, Bpnt2, Esr1, Pdpk1, Scube3, Lrp4, Ofd1, Serpinb12, Igfals, Tpcn2, Lrp6, Lrp2, Adamts2, Ndufb5,
Dbndd2, Sacs, Mitf, Msx2, Slc35a3, Ky, Ski, Ank1, Hbs1l, Psen2, Alkbh1, Ttc28, Ankib1, Myoz1, Dmrt2, Tbx4, Chst14, Inpp4b, Tmem86a, Cd44, Zfp174, Gp6, Fzd7, Tfap2a, Tcof1,
Dusp4, Rab34, Plagl1, Brca2, Dync2i1, Lrp1, Tbc1d32, Cited2, Plaat3, Grem1, Ajuba, Slx4, Egfr, Wnt5a, Tox2, Efemp2, Dad1, Itga10, Rccd1, Bmpr1a, Akap11, Pole3, G2e3, Fbn1, Runx2,
Adgrg6, Clstn3, Cdk20, Slc29a4, Flg, Vcp, Matn3, Slmap, Plvap, Myof, Psen1, Pgap3, Adnp2, Dkk1, Col12a1, Dnajc16, Dpp9, Adamts20, Bhlha9, Sdccag8, Ccnf, Vgf, Igf2, Evc2, Col4a2,
App, Ppargc1a, Zfp474, Lox, Ptk7, Togaram1, Gkn2, Lbx1, Ptk2, Ryk, Ltbp1, Mdga2, Col11a1, Gen1, Pfdn5, Csgalnact1, Acd, Fn1, Slc30a4, H2al2a, Zeb1, Traf3ip1, Kynu, Sall4, Txndc15,
P2rx7, Atp1b1, Inpp5d, Drd2, Ptpn2, Atp8b1, Nf1, Lgals3, Ptch1, Jak1, Hic1, Aplp2, Map3k7, Smg9, Plcg2, Rps19, Chpf, Chst12, Trip11, Slc7a8, Lrig3, Rin3, Mogs, Ihh, Nxn,
Plag1, Ano5, Sp6, Rxra, Rpl24, Mmp13, Efnb1, Crabp2, Ednrb, Grhl3, Lrp5, Wdr35, Prkd3, Eda, Nrarp, Entpd6, Fbxo22, F2r, Ipo9, Gdf11, Ddrgk1, Tmem63b, Eif3d, Hcfc1, Slc39a1,
Gpr87, Pxdn, Twsg1, Ids, Svep1, Mettl23, Hacd2, Cstb, Wdsub1, Septin5, St14, Hand2, Hoxd10, Gli2, Axin2, Hs6st1, Mgat1, Capn10, Prrx1, Ypel3, Marchf6, Elapor1, Arhgap1, Des, Rabgap1,
Vstm2a, Fgf23, Lgmn, Edaradd, Rps12, Hhipl1, Morc2a, Ddr2, Rcan2, Usf2, Trim55, Xylt1, Cyp26b1, Arhgap29, Slc39a2, Adamtsl2, Baiap2, Ift57, Lncpint, Dhx9, Epyc, Hif1an, Nr1d1, Eif3c, Wdr19,
Slc7a2, Dst, Chsy3, Rplp1, Fam20c, Rph3a, Zbtb16, Jkamp, Hoxa11, L1cam, Fgf10, Hcfc2, Ccp110, Ccdc33, Cst5, Tnfsf11, Cgn, Ywhaz, Chrna2, Ncoa2, Dpf2, Disp1, Myo10, Ift25, Ghrhr,
Spata31f3, Ints15, Dsg4, Axin1, Ttbk2, Ctrc, Lmna, Ocln, Col2a1, Lmx1b, Mxra7, Zfhx4, Dcaf5, Krt26, Kbtbd8, Tcf7, Prg4, Selenon, Fbn2, Dhcr7, Cast, Stip1, Ift88, Col9a2, Ostm1,
Clcn7, Cacnb1, Aktip, Gsc, Crim1, Mkx, Vcan, Aebp2, Il31, Ift122, Bbs9, Hoxa13, Qki, Kdm2b, Igf2r, Maml1, Ltbp3, Hsf2bp, Pgap4, Slc10a7, Rad50, Sfn, Ttn, Kcnip3, Itgb1,
Ift172, Rcn1, Taf2, Apobec1, Slc39a14, Etv5, Scarf2, Map3k20, Inhba, Rara, Pex3, Smn1, Adamts9, Slc39a9, Prickle1, Msgn1, Chd1l, Tmem263, Igfbp3, Mthfr, Gmeb2, Palb2, Smurf2, Bnip2, Tgfbr3,
Cyp26a1, Sp3, Clec16a, Pibf1, Pkdcc, Sfrp4, Gnpat, Fam91a1, Rnf10, Ndel1, Sik3, Scyl1, Cpap, Gpr108, Fndc3a, Ube4a, Vangl1, Kcnn4, Ptp4a1, Gna11, Chchd10, Hdac8, Tyro3, Fgf7, Rpl31,
Rbpj, Hoxd11, Arid5b, Colgalt1, Dync2h1, Laptm4a, Tbx15, Fgf21, Aff3, Ergic2, Cc2d2a, Xaf1, Acp5, Eif2ak3, Fat4, Arsb, Ttc21b, Fbf1, Bmal1, Tnfrsf11b, Tmem125, Asphd1, Tcea1, Il10, Fgf3,
Srd5a3, Vps33a, Notum, B9d2, Amt, Wnt3a, Pdlim4, Frem2, Ryr1, Itgb6, Meox2, Npr3, Bgn, Col9a1, T, Adamts10, Tmem53, Ptp4a2, Dse, Acadm, Tbx5, Fgfr1, Myc, Fscn1, Tyk2,
Spata6, Grhl2, Nubp2, Pbxip1, Osr1, Zfp260, Drg2, Emd, Scel, Sall1, Kif7, Fuz, Lipt2, Cibar1, Spred1, Elp1, Cacna1c, Pdgfra, Adamts5, Aars1, Tmem256, Atad2b, Hoxd12, Asah1, Map4k5,
Slc13a5, Mmp14, Timp1, Shh, Socs2, Duox2, Smoc1, Aldh1a2, Fkbp8, Donson, Nalf1, Col1a2, Carm1, Rpl27a, Meis3, Postn, Brca1, Gzf1, Tnnt3, Megf8, Lbr, Pigq, Snapc4, Rbfox1, Tfpi,
Gulo, Glyr1, Myt1l, Adgrv1, Pitx1, Vps25, Gusb, Hs2st1, Kdf1, Qsox1, Evx2, Crkl, Haao, Pdgfrb, Mmp16, Zfp106, Por, Clec2d, Uxs1, Pax1, Ubap2l, H6pd, Errfi1, Fam20a, Cyld,
Syk, Intu, Atp11a, Mtm1, Ube2j1, Zscan10, Stat1, Mllt10, Arih1, Meox1, Lyst, Pdzk1, Fst, Cox7a2l, Pds5b, Fbxl22, Fbxo11, C1qc, Stard10, Kcnj2, Zdhhc20, Cilk1, Ggt1, Wdr4, Mdm2,
Arl16, Tbc1d5, Ank, Marveld3, Dis3l2, Pthlh, Setd2, Krt10, Mis18bp1, Pcsk5, Slc35d1, Spin4, Vcl, Il6st, Plekhm1, Ube2g1, Gja1, Ogfod1, Thbs3, Lrig1, Phospho1, Hoxc12, Bach2, Etl4, Flnc,
Uqcc3, Pepd, Rasal3, Cdcp3, Rps21, Casc3, Foxj3, Sfr1, Nppc, Sgip1, Fgf20, Dnajc24, Gas1, Mir188, Pfn4, Pnpla1, Dnai3, Wnt2, Klhl31, Dusp18, Amer1, Dnajc13, Bmp4, Capn3, Hapln1,
Col10a1, Slc30a9, Pls3, Nfatc3, Gdf6, Cst6, Hoxd9, Sec24b, Cask, Rgn, Ifrd1, Dmd, Apobec2, Ofcc1, Cd47, Tgfb2, Myo5a, Nsdhl, Aebp1, Selenop, Bmp2, Kif1b, Rgl1, Papss2, Hpf1,
Fgf9, Fanci, Ppp6c, Hspg2, Nos3, Glg1, Cav1, Rela, Aff4, Lmx1a, Fbxl19, Hgsnat, Usb1, Parp4, Hottip, Tbx1, Phf20l1, Syt17, Chuk, Psph, Slc25a1, Ndc1, Ccn3, Mmp11, Comp,
Krt90, Prdm4, Src, Barx2, Cx3cr1, Aak1, Slc22a17, Cdkn1c, Ccdc198, Acan, Tbx6, Pign, Pkd1, Thbs1, Cbx6, Frs2, Alg3, Pappa2, Chsy1, Nog, Galc, Cckbr, Mcoln3, Klk5, Slc29a3,
Ifi27l2a, Sestd1, Ret, Atp6v0d1, Ifitm5, Iqce, Secisbp2l, Pbx4, Cd27, Pa2g4, Sumf1, Wwp1, Ankrd27, Ambra1, Cacna1s, Fgr, Sspn, Lum, Ptpre, Nemf, S1pr1, Ahsg, Cdk10, Elavl1, Med11,
Ift80, Ptov1, Dll1, Epha2, Mpzl2, Zic2, Zhx3, Sfrp2, Mta1, Chst11, Chd2, Tdg, Pygo2, Rpl5, Smpd3, Mc1r, Fmnl2, Phex, Rack1, Bbln, C2cd3, Ing4, Lta, Ncoa6, Arid3a,
Npr2, Ctnnb1, Cysltr2, Sp7, Cpox, Kat6a, Tctn3, Fzd3, Edem1, Shank3, Evc, Acsl4, Lamc2, Sptbn2, Porcn, Acvr1, Mtmr2, Cimap1b, Wnt16, Large1, Cbfb, Vangl2, Sgsh, Rpl10a, Mmp9,
Hmga2, Ctsk, Mecom, Slc26a2, Hand1, Dph1, Slurp1, Frem1, Gper1, Klf10, Grip1, Pde5a, Bbs5, Mtf2, Ap3b1, Wfikkn2, Alx4, Tmprss6, Pgr, Map4k4, Nt5dc2, P4ha1, Pappa, Cyp51, Fbxw4,
Rdh10, Pou2af3, Tanc2, Dlg1, Stac3, Sirt1, Sh3bp2, Scart2, Krt71, Nkx3-2, Tshr, Mir140, Sox9, Emsy, Cep57, Scd2, Pax9, Zic3, Irs1, Fkbp10, Cant1, H13, Nlrp3, Surf1, Sgca,
Mbd4, Vdr, Nbr1, Mybpc2, Nipbl, Btbd9, Lfng, Runx3, Pgam5, Cs, Irf6, Atl1, Cab39, Asap1, Pfdn1, Lamc1, Prdm14, Gt(ROSA)26Sor, Alg10, Plaat1, Hunk, Oca2, Dzip1l, Son, B3gat3,
Pabir2, Dll3, Pdgfc, Uchl1, Pank3, Ndfip1, Tcf7l2, B3glct, Tars3, Sox11, Rc3h1, Snx3, Fbrsl1, Klhl17, Ntrk1, Hivep3, Raly, Kntc1, St6gal2, Slc24a3, Gabrg1, Lgi4, Cox5b, Hacd1, C1rl,
Tyrobp, Kif3a, Klhl41, Kdm7a, Cdo1, Iqgap1, Tfec, Dync2li1, Irak3, Mettl6, Dact1, Cox6b1, Trip13, Sc5d, Epg5, Egr1, Il2rb, Ccn2, Cep135, Scube2, Brip1, Wfikkn1, Rbl2, Hr, Bmp10,
Lnpk, Krt76, Cct5, Esrp1, Tfap2b, Zmpste24, Celsr1, Ibsp, Mdfi, Setd5, Csf1, Mycn, Atf2, Elovl5, Tsc1, Trp63, Med31, Pacs2, Cxcr4, Colec10, Hoxc10, Pbx1, Mas1, Smad3, Arid4a,
Slc5a1, Scx, Itln1, Blmh, Tulp3, Ppp5c, Fos, P3h1, Trim63, Lamb1, Mks1, Pth, Irak2, Kdm6b, Fgfr2, Edar, Col27a1, Sufu, Asnsd1, Tmem107, Dlx6, Dusp3, En1, Ftl1, Chd7,
Sp8, Fblim1, Cog5, Prkar1a, Spred2, Col7a1, Sult2a8, Dmp1, Golph3, Bicra, Ano2, Tmem237, Cdx2, Ager, Ebf2, Shb, Tctn2, Glce, Bloc1s2, Htr1f, Rnd3, Afm, Zmym2, Rps6kb1, Tmem231,
Snx10, Egr2, Sclt1, Cxxc5, Sparc, Vkorc1, Ror2, Micu1, Adamts6, Zfp831, Mapt, Enpp1, Hmmr, Ift56, Nup37, Slc4a4, Rpl38, Cplane2, Cnn1, Clp1, Mex3c, Pax8, Fkrp, Bclaf1, Spon1,
Bloc1s3, Gnas, Kit, Ift27, Hes7, Zc2hc1b, Pkia, Col1a1, Tbx3, Ttc7, Wls, Hps1, Mstn, Recql4, Rala, Neurod2, Cemip, Tram2, Tcirg1, Bscl2, Nubp1, Traf4, Gnl1, Lmbr1, Frzb,
Flvcr1, Adamtsl3, Ewsr1, Tnni1, Hoxd13, Med1, Tmem182, Fras1, Dnaaf2, Rps7, Wnt7a, Synm, Plxnb2, Smo, Ppp1r35, Epha1, Dync2i2, Pias2, Cbl, Pip4k2b, Tfpi2, Islr, Slc36a2, Rnf43, Mtmr9,
Nras, Fgf8, Ano6, Tacc3, Map3k4, Ngfr, Inpp5e, Trex1, Zc3h8, Cert1, Dnmt3a, Idua, Pcgf3, Mosmo, Pcolce, Kmt2a, Vegfa, Tmed2, Atp1a1, Adamts1, Prdm1, Ghr, Stim1, Gab2, Arap1,
Gars1, Rgs10, Ube2j2, Bmncr, Cmya5, Thrb, Sytl1, Sost, Pglyrp4, Bmpr1b, Kbtbd13, Gpatch8, Lep, Mysm1, Pank2, Plin1, Nek1, Anapc10, Cplane1, Sgcg, Rhobtb3, Gramd1b, Igf2bp1, Zfp366, Hcar1,
Chkb, Krt5, Dennd10, Ube3c, Katnb1, Jdp2, Itm2c, Plod2, Tctn1, Marco, Fign, Rai1, Hotair, Mesp2, Noto, P2ry14, Nsun2, Rab23, Capza1, Atxn7l3, Slk, Rspo2, Ube2f, Tmpo, Tbx2,
Gcn1, L3mbtl3, Jarid2, Prodh, Csnk2a1, Sox8, Fshr, Ripply2, Ext1, Twist1, Foxc1, Atg13, Tmem216, Dvl2, Wdr11, Ehbp1, Cyp27b1, Prkg2, Slc13a1, Ptpn11, B9d1, Apaf1, Wdpcp, Notch2, Rft1,
Nfxl1, Psmb11, Dot1l, Slc30a5, Fgfr3, Mb, Thbs2, Echs1, Tgif1, Pcdh18, Npat, Bmper, Lingo2, Fbxw25, Rab33b, Ubr7, Mettl18, Ift140, Cfd, Map1b, Col13a1, Pramel17, Lifr, Rad51d, Thap11,
Relb, Lepr, Fgf18, Lasp1, Gli3, Spin1, Flnb, Hoxc13, Tnni2, Dchs1, Ccl4, Ppm1a, Agpat2, Helq, Hells, Ssbp3, Elovl4, Pax3, Rabl2, Pcnt, Cox7c, Traf6, Thra, Met, Frmpd1,
R3hdml, Krt36
